Organism: Homo sapiens
Source: DISEASES (Jensen lab), knowledge channel; confidence from 1 to 5

Genes annotated directly: confidence 5, MedlinePlus (9):
- AKT1 (AKT serine/threonine kinase 1)
- KLLN (killin, p53 regulated DNA replication inhibitor)
- PIK3CA (phosphatidylinositol-4,5-bisphosphate 3-kinase catalytic subunit alpha)
- PTEN (phosphatase and tensin homolog)
- SDHB (succinate dehydrogenase complex iron sulfur subunit B)
- SDHC (succinate dehydrogenase complex subunit C)
- SDHD (succinate dehydrogenase complex subunit D)
- SEC23B (SEC23 homolog B, COPII component)
- WWP1 (WW domain containing E3 ubiquitin protein ligase 1)

Term: Cowden syndrome
A hamartoma syndrome characterized by multiple noncancerous, tumor-like growths (hamartomas) and an increased risk of certain forms of cancer, especially breast, thyroid and endometrium.
Identifier: DOID:6457
Synonyms: CD; cerebellum dysplastic gangliocytoma; cerebellum dysplastic gangliocytomas; Cowden's disease; Cowden's syndrome; Cowden disease
Parent terms: is a hamartoma syndrome
Child terms with annotated genes: Cowden syndrome 1 (9)
